# nucleus (part 1 of 2)

Organism: Danio rerio
Source: Gene Ontology annotations
Aspect: cellular component
Further genes annotated only to more specific terms: 362
Evidence codes: EXP inferred from experiment; IBA biological aspect of ancestor; IC inferred by curator; IDA direct assay; IEA electronic annotation; IEP expression pattern; IGI genetic interaction; IMP mutant phenotype; ISS sequence or structural similarity; NAS non-traceable author statement

A membrane-bounded organelle of eukaryotic cells in which chromosomes are housed and replicated. In most cells, the nucleus contains all of the cell's chromosomes except the organellar chromosomes, and is the site of RNA synthesis and processing. In some species, or in specialized cell types, RNA metabolism or DNA replication may be absent.

Genes annotated directly (131):
- adarb1a (adenosine deaminase RNA specific B1a): located in, IEA; ISS PMID:12459255
- adnpa (activity dependent neuroprotector homeobox a): is active in, IBA | located in, IDA PMID:32533114; IEA
- afg1lb (AFG1 like ATPase b): located in, IDA PMID:25139857
- arnt2 (aryl hydrocarbon receptor nuclear translocator 2): is active in, IBA | located in, IC PMID:11072074; IEA
- ascl1a (achaete-scute family bHLH transcription factor 1a): located in, IC PMID:12702659; IEA
- ascl1b (achaete-scute family bHLH transcription factor 1b): located in, IC PMID:12524185; IEA
- atxn1b (ataxin 1b): is active in, IBA | located in, IDA PMID:19085187; IEA
- bnc2 (basonuclin zinc finger protein 2): is active in, IBA | located in, IDA PMID:19956727
- brd4 (bromodomain containing 4): is active in, IBA | located in, IDA PMID:18498094; IEA
- btbd6a (BTB domain containing 6a): located in, EXP PMID:20080956; IEA
- cbfb (core-binding factor subunit beta): located in, IDA PMID:20605922; IEA
- cdc73 (cell division cycle 73, Paf1/RNA polymerase II complex component, homolog (S. cerevisiae)): located in, IDA PMID:21338598; IEA
- clic6: located in, IDA PMID:25139857
- cmasa (cytidine monophosphate N-acetylneuraminic acid synthetase a): located in, IDA PMID:22351762; IEA
- crebbpa (CREB binding lysine acetyltransferase a): located in, IDA PMID:26260685; IEA
- cry1a (cryptochrome circadian regulator 1a): located in, IDA PMID:17785416; IEA
- cry1b (cryptochrome circadian regulator 1b): located in, IDA PMID:25630924; IEA
- ctnna1 (catenin alpha 1): located in, EXP PMID:20736288; IEA
- ctnnb1 (catenin beta 1): is active in, IBA | located in, IDA PMID:12642489; IDA PMID:12871708; IDA PMID:15494018; IDA PMID:23364330; 4 more
- dapk3 (death associated protein kinase 3): located in, IDA PMID:17953487; IDA PMID:24983477
- daxx (death domain associated protein): located in, IDA PMID:25862973; ISS; IEA
- dcaf7 (ddb1 and cul4 associated factor 7): located in, IDA PMID:16759393; IEA
- dclk2a (doublecortin like kinase 2a): located in, IDA PMID:24582561
- ddx41 (DEAD-box helicase 41): located in, IMP PMID:29942316; IEA
- dhx8 (DEAH-box helicase 8): located in, IDA PMID:22411201; IEA
- dzip1 (DAZ interacting zinc finger protein 1): located in, EXP PMID:15115751; EXP PMID:15198976; IDA PMID:20487519; IEA
- eif4e1b (eukaryotic translation initiation factor 4E family member 1B): located in, EXP PMID:14701818; ISS; IEA
- eif4ea (eukaryotic translation initiation factor 4ea): located in, IDA PMID:14701818; IEA
- eomesa (eomesodermin homolog a): located in, IDA PMID:14530296; IDA PMID:15765511; IEA
- esrra (estrogen related receptor alpha): is active in, IBA | located in, IC PMID:15088146; IEA
- esrrd (estrogen-related receptor delta): is active in, IBA | located in, IC PMID:15088146; IEA
- esrrga (estrogen related receptor gamma a): located in, IC PMID:15088146; IEA
- fam53b (family with sequence similarity 53 member B): is active in, IBA | located in, IDA PMID:25183871; IEA
- fank1 (fibronectin type III and ankyrin repeat domains 1): located in, IDA PMID:25139857
- fgf11b (fibroblast growth factor 11b): is active in, IBA | located in, IDA PMID:41052555
- fibpb (FGF1 intracellular binding protein b): is active in, IBA | located in, IGI with ier2a PMID:19164561; IEA
- foxh1 (forkhead box H1): is active in, IBA | located in, IC PMID:17306248; IEA
- fyna (FYN proto-oncogene, Src family tyrosine kinase a): located in, IDA PMID:10993948; IEA
- gatad1 (GATA zinc finger domain containing 1): is active in, IBA | located in, IDA PMID:28955713; ISS; IEA
- gb:co360592 (expressed sequence CO360592): located in, IDA PMID:25139857
- hif1al (hypoxia inducible factor 1 subunit alpha, like): is active in, IDA PMID:23034716 | located in, IEA
- hif1an (hypoxia inducible factor 1 subunit alpha inhibitor): colocalizes with, ISS | is active in, IBA | located in, IEA
- hnf1ba (HNF1 homeobox Ba): is active in, IBA | located in, IC PMID:15302404; IEA
- hnrnpa1b (heterogeneous nuclear ribonucleoprotein A1b): is active in, IDA PMID:28076796
- hsp70.2 (heat shock cognate 70-kd protein, tandem duplicate 2): is active in, IBA | located in, ISS (part of liver)
- hsp90ab1 (heat shock protein 90 alpha family class B member 1): located in, ISS; ISS (part of liver)
- ier2a (immediate early response 2a): located in, IGI with fibpb PMID:19164561; IEA
- irf1b (interferon regulatory factor 1b): located in, IDA PMID:25535281; IEA
- irf4a (interferon regulatory factor 4a): is active in, IBA | located in, IDA PMID:25735871; IEA
- isl1a (ISL LIM homeobox 1a): is active in, IBA | located in, IDA PMID:15547934; IDA PMID:15580554; IDA PMID:16893913; ISS; 1 more
- jupa (junction plakoglobin a): is active in, IBA | located in, IDA PMID:15494018; IEA
- kat6a (lysine acetyltransferase 6A): located in, IC PMID:15128673; IEA
- kcnip1a (potassium voltage-gated channel interacting protein 1a): located in, IDA PMID:25139857
- kif23 (kinesin family member 23): is active in, IBA | located in, IDA PMID:11842131; IEA
- klf1 (KLF transcription factor 1): is active in, IBA | located in, IC PMID:18941117; IEA
- ldb1a (LIM domain binding 1a): is active in, IBA | located in, IDA PMID:16815859; IEA
- leo1 (LEO1 component of Paf1/RNA polymerase II complex): located in, IDA PMID:20178782; IEA
- mab21l2 (mab-21-like 2): located in, EXP PMID:15183718; IDA PMID:25719200; IEA
- mastl (microtubule associated serine/threonine kinase-like): is active in, IBA | located in, EXP PMID:19460416; ISS; IEA
- meox1 (mesenchyme homeobox 1): is active in, IBA | located in, IDA PMID:25119043; ISS; IEA
- mkks (MKKS centrosomal shuttling protein): is active in, IBA | located in, IDA PMID:28753627
- msgn1 (mesogenin 1): is active in, IBA | located in, IC PMID:12684777; IEA
- mtf1 (metal-regulatory transcription factor 1): is active in, IBA | located in, IDA PMID:17269467; IEA
- mustn1a (musculoskeletal, embryonic nuclear protein 1a): located in, IDA PMID:25139857; IEA
- myo15b (myosin XVB): located in, IDA PMID:25139857
- myod1 (myogenic differentiation 1): is active in, IBA | located in, IDA PMID:16225396; IEA
- naca (nascent polypeptide associated complex subunit alpha): located in, IDA PMID:19211926
- net1 (neuroepithelial cell transforming 1): is active in, IDA PMID:28778986
- nfe2 (nuclear factor, erythroid 2): is active in, IBA | located in, IC PMID:12388799; IEA
- noc3l (NOC3-like DNA replication regulator): located in, IDA PMID:19097072; IEA
- nr2e3 (nuclear receptor subfamily 2, group E, member 3): located in, IDA PMID:15634773; IEA
- ofd1 (OFD1 centriole and centriolar satellite protein): located in, IDA PMID:18971206; ISS; IEA
- ovol1a (ovo-like zinc finger 1a): is active in, IBA | located in, IDA PMID:20463035; IEA
- paf1 (PAF1 homolog, Paf1/RNA polymerase II complex component): located in, IDA PMID:21338598; IEA
- pals1a (protein associated with LIN7 1, MAGUK p55 family member a): located in, IDA PMID:18058913
- parp1 (poly (ADP-ribose) polymerase 1): is active in, ISS | located in, IEA; ISS
- pax7a (paired box 7a): is active in, IBA | located in, IDA PMID:18417109; IEA
- pax7b (paired box 7b): located in, IDA PMID:18417109; IEA
- pcna (proliferating cell nuclear antigen): located in, IDA PMID:16002344; ISS; IEA
- pias4a (protein inhibitor of activated STAT, 4a): located in, IDA PMID:22345667; IEA
- piwil2 (piwi-like RNA-mediated gene silencing 2): is active in, IBA | located in, IDA PMID:18833190; IDA PMID:20007318; IEA
- pnx (posterior neuron-specific homeobox): is active in, IBA | located in, EXP PMID:12642490; IEA
- ppm1e (protein phosphatase, Mg2+/Mn2+ dependent, 1E): located in, IDA PMID:17169323; IEA
- prdm14 (PR domain containing 14): is active in, IBA | located in, IDA PMID:23136389; IEA
- prox1a (prospero homeobox 1a): located in, IDA PMID:11410536; IDA PMID:15647323; IEA
- ptmaa (prothymosin alpha a): is active in, IBA | located in, NAS PMID:18351673; IEA
- ptmab (prothymosin alpha b): is active in, IBA | located in, NAS PMID:18351673; IDA PMID:24032683; IEA
- pyroxd1 (pyridine nucleotide-disulphide oxidoreductase domain 1): located in, EXP PMID:27745833; IEA
- rbfox1l (RNA binding fox-1 homolog 1, like): is active in, IBA | located in, IDA PMID:12574126; IEA
- rbm22 (RNA binding motif protein 22): located in, IDA PMID:17045351; ISS; IEA
- rela (RELA proto-oncogene, NF-kB subunit a): is active in, IBA | located in, IDA PMID:19307597; IEA
- ripply1 (ripply transcriptional repressor 1): is active in, IBA | located in, IDA PMID:16326386; IEA
- s100pbp (S100P binding protein): located in, IMP PMID:16129886; IEA
- sars1 (seryl-tRNA synthetase 1): located in, IMP PMID:22353712; ISS; IEA
- sfpq (splicing factor proline/glutamine-rich): located in, IDA PMID:28392072
- si:ch1073-75o15.3 (si:ch1073-75o15.3): located in, IMP PMID:29942316
- skia (SKI proto-oncogene a): located in, IDA PMID:10906458; IEA
- slc43a3a (solute carrier family 43 member 3a): located in, IDA PMID:25139857
- smad2 (SMAD family member 2): is active in, IDA PMID:28778986 | located in, ISS; IEA
- smad4a (SMAD family member 4a): located in, IDA PMID:20007318; IEA
- smarcc1a (SWI/SNF related BAF chromatin remodeling complex subunit C1a): located in, IDA PMID:28753627; IEA
- spx (spexin hormone): located in, IDA PMID:29116147
- srfa (serum response factor a): is active in, IBA | located in, IDA PMID:18415940; IEA
- supt5h (SPT5 homolog, DSIF elongation factor subunit): located in, EXP PMID:11099044; IDA PMID:18978947; IEA
- tal1 (T-cell acute lymphocytic leukemia 1): is active in, IBA | located in, IC PMID:16210319; IEA
- tbpl2 (TATA box binding protein like 2): located in, IC PMID:15062100; ISS; IEA
- tbx5a (T-box transcription factor 5a): is active in, IEP PMID:24430697; IBA | located in, IDA PMID:19895804; IEA; ISS
- tbxta (T-box transcription factor Ta): is active in, IBA | located in, IDA PMID:1295726; IDA PMID:19369398; IDA PMID:7600949; IDA PMID:7600961; 1 more
- tcf21 (transcription factor 21): is active in, IBA | located in, IDA PMID:20627128; IEA
- tcf7l1a (transcription factor 7 like 1a): located in, IDA PMID:11057671; IEA
- tfap2a (transcription factor AP-2 alpha): is active in, IBA | located in, IDA PMID:22241841; IEA
- thraa (thyroid hormone receptor alpha a): is active in, IBA | located in, IDA PMID:9447705; IEA
- topbp1 (DNA topoisomerase II binding protein 1): located in, IDA PMID:26131719; IEA
- tp63 (tumor protein p63): located in, IDA PMID:19757382; IEA
- trim8a (tripartite motif containing 8a): located in, IDA PMID:23118857; IEA
- uhrf1 (ubiquitin-like with PHD and ring finger domains 1): is active in, IDA PMID:22072796 | located in, IEA
- utp25 (UTP25 small subunit processor component): located in, IDA PMID:16322560
- uvssa (UV-stimulated scaffold protein A): is active in, ISS
- vrtn (vertebrae development associated): located in, EXP PMID:28928283; IEA
- wdr27 (WD repeat domain 27): located in, IDA PMID:25139857
- wwp2 (WW domain containing E3 ubiquitin protein ligase 2): located in, IEA; ISS PMID:21427722
- yap1 (Yes1 associated transcriptional regulator): located in, IDA PMID:19439659; ISS; IEA
- ybx1 (Y box binding protein 1): is active in, IBA | located in, IDA PMID:28008157; ISS; IEA
- zbtb16a (zinc finger and BTB domain containing 16a): located in, IDA PMID:26719025; IEA
- zbtb16b (zinc finger and BTB domain containing 16b): is active in, IBA | located in, IDA PMID:26719025; IEA
- zbtb4 (zinc finger and BTB domain containing 4): located in, IDA PMID:20978132; IEA
- zc4h2 (zinc finger, C4H2 domain containing): is active in, IBA | located in, IDA PMID:26056227; ISS; IEA
- znf385c (zinc finger protein 385C): is active in, IBA | located in, IDA PMID:25636963; IEA
- znf408 (zinc finger protein 408): is active in, IBA | located in, ISS PMID:23716654
- znf503 (zinc finger protein 503): is active in, IBA | located in, IDA PMID:14709556; IEA
- znf703 (zinc finger protein 703): is active in, IBA | located in, IDA PMID:14550789; IDA PMID:14709556; IEA

Genes annotated directly: located in, IEA (1535):
a1cf, aatf, abhd14b, abl1, acd, acot13, actl6a, actl6b, actr8, adad1, adad2, adar, adarb1b, adarb2, aebp2, aff1, aff2, aff3, aff4, afmid, ahctf1, ahdc1, ahr1a, aifm1, aipl1,
ak6, alkbh3, alx3, alx4b, amer1, anapc1, anapc13, anapc4, anapc5, ankhd1, ankrd11, ankrd16, ankrd1a, ankrd2, ankrd54, anxa1a, apbb3, appl1, arhgap19, arhgap35a, arhgap35b, arhgap39, arhgap46b, arid1aa, arid1ab,
arid1b, arid2, arid3a, arid5a, ark2n, arl2bp, arvcfb, ash1l, ash2l, aspa, aspm, asxl1, asxl2, atad2, atad2b, atf2, atn1, atosb, atrxl, atxn3, atxn7l3a, atxn7l3b, bach1b, bach2a, banp,
batf2, baz1a, baz2bb, bbx, bcas3, bcl6ab, bcl6b, bcl9, bcl9l, bif1.1, bif1.2, bin1a, birc2, blcap, blf, bmal1a, bmi1a, bmi1b, bms1, bop1, bptf, brcc3, brd1a, brd3b, brd8a,
brd8b, brdt, brf1b, brip1, brms1la, brms1lb, btaf1, bub3, c1d, cad, calcoco1b, camk1a, camk1b, camkk1a, camkk2, camkmt, camta1b, camta2, capga, capgb, carm1l, caska, caskb, casp20, casp22,
casp6b.1, casp6b.2, cbfa2t2, cbfa2t3, cbll1, cbsb, cbx1a, cbx2, cbx3a, cbx3b, cbx5, cbx6a, cbx6b, cbx7a, cbx7b, cchcr1, ccnh, cdc14aa, cdc14b, cdc26, cdc27, cdc45, cdc5l, cdca2, cdca8,
cdca9, cdk5r1b, cdkn1cb, cebp1, celf5a, celf6, cenpi, cenpk, cenpl, cenpm, cenpo, cenpq, cenpt, cenpu, cenpw, cenpx, cep164, cers2b, cers3a, cers3b, cers4a, cers4b, cers6, cfap68, cfdp1,
chd5, chek1, chuk, ciapin1, cited1, ciz1b, clk2a, clocka, clockb, cmip, cnot10, cnot11, cnot2, cnot3a, cnot4a, cnot6a, cnot7, cops6, cops7a, cops8, cplx2b, cpne1, cpne2, cpne3, cpsf1,
crcp, creb1b, creb3l3b, creb3l4, creb5b, crebbpb, crebzf, crema, cremb, crestinl, crnkl1, crsp7, crtc1b, cryaa, csrnp3, csrp3, cstf1, cstf2, cstf3, ctbp1l, ctbp2a, ctbp2l, ctcf, ctdspl2a, ctdspl2b,
cuedc2, cul5b, cux1a, cux2a, cux2b, cwf19l1, cwf19l2, dacha, dachc, dact2, dbf4b, dbpb, dbx1a, dbx1b, dbx2, dcaf1, dck, dcun1d2a, dcun1d2b, ddb1, ddit3, ddx20, ddx23, ddx24, ddx31,
ddx39aa, ddx39b, dek, dgki, dgkza, dgkzb, dhx15, dhx32a, dhx32b, dmrt3b, dna2, dnajc17, dnajc7, dnmt3aa, dnmt3ab, dnmt3bb.2, dntt, dot1l, dpf1, dpf2, dpy30, dqx1, dscc1, dtnbp1a, dus1l,
dusp1, dusp10, dusp11, dusp22a, dusp22b, dusp26, dusp3a, dxo, e2f1, e2f2, e2f3, e2f4, e2f5, e2f6, e2f7, e2f8, e4f1, ect2, eed, eefsec, egln2, ehf, ehmt1a, ehmt2, eif3ea,
eif3eb, eif3k, elac2, elavl1a, elavl1b, elk3, ell2, eloal, elob, elp1, eme2, emsy, enoph1, eny2, ep300a, ep300b, ep400, epb41a, epb41b, epc1a, epc1b, erbb4a, ercc3, ercc5, ercc6l2,
erg, esf1, espl1, esr2a, esrrb, esrrgb, ess2, ets1, etv6, ewsr1b, exosc1, exosc2, exosc6, eya1, eya4, fam193a, fam32a, fancm, fbh1, fbxo11b, fbxw7, fer, fermt2, fgfr1a, fhl2a,
fhl3a, fhl3b, fip1l1a, fip1l1b, fkbp4, fmn1, fmn2a, fmn2b, foxl2b, foxn2a, foxp1a, foxp2, foxp3a, foxp3b, foxq1b, foxq2, fsd1, ftsj1, ftsj3, fubp1, fubp3, gadd45gip1, gatad2ab, gatad2b, gb:ai877918,
gch1, gck, gemin2, gemin6, gfi1ab, gins4, glis1a, glis1b, glis2a, gon4la, gper1, gps1, grhl1, grhl3, grid2ipa, gtf2e1, gtf2f1, gtf2f2a, gtf2h3, gtf2h5, gtf3c1, gtf3c5, gvin1l, gzf1, h3-3a,
hapstr1a, harbi1, harbi2, haspin, hcfc1a, hcfc1b, hcfc2, hdac1, hdac11, hdac4, hdac5, hdac7a, hdac9b, hdlbpa, hdlbpb, hdx, helb, helz, her11, her15.2, her2, her4.2, her4.5, her7, herc2,
hes2.1, hic1, hinfp, hip1, hipk1a, hipk1b, hipk2, hipk3a, hira, hist1h2a4, hist1h2a5, histh1l3, hlx1, hmgb2a, hmgb3a, hmgxb3, hmgxb4a, hmgxb4b, hnrnpa3, hnrnpcb, hnrnpdl, hnrnph3, hnrnpm, hoxa4a, hoxb4a,
hoxc11b, hoxc12b, hoxc4a, hoxd12a, hoxd4a, hp1bp3, hsf5, hspa12a, htt, huwe1, ifi35, ikbkb, ikzf1, ikzf2, ikzf4, il16, im:6906574, im:7141374, im:7143333, im:7157749, impdh1a, impdh1b, incenp, ino80, ino80c,
inpp4aa, inpp4ab, ints13, ints14, ints2, ints4, ints8, ipo11, ipo13a, ipo13b, ipo4, ipo8, irak1bp1, irf2a, irf4b, irf4l, irx1a, irx3b, isg20, ivns1abpa, ivns1abpb, jdp2a, jmjd1ca, jmjd1cb, jund,
june, kansl2, kat14, kat5b, kat8, kdm1b, kdm3b, kdm5a, kdm6a, kdm6al, kdm6ba, kdm6bb, kdr, khdrbs3, khsrp, kif14, kif2c, kin, klf10, klf11b, klf12a, klf12b, klf5a, klf6b, klf7a,
klhl22, kmt2a, kmt2ba, kmt2bb, kmt2ca, kmt2cb, kmt2d, kmt5c, l3mbtl3, l3mbtl4, lacc1, lancl2, lcor, lef1, lgals3b, lhx6b, limd1a, lin9, lmx1al, lmx1bb, LOC137491045, LOC558876, LOC572225, lpp, lsm3,
lsm6, lsm8, lyar, lyl1, lyrm4a, macroh2a1, magi3a, maml1, maml2, maml3, mapkap1, mapkbp1, marveld1, matr3l1.2, max, mbd1b, mbd3b, mbd4, mbnl1, mbnl2, mbnl3, mcidas, mcm9, mecom, med1,
med10, med11, med12, med13a, med14, med15, med16, med17, med18, med19a, med19b, med1l, med20, med21, med22, med23, med24, med25, med27, med28, med29, med30, med31, med4, med6,
med7, med8, med9, mef2aa, mef2ab, mef2b, meiosin, meis1b, meox2b, mex3a, mex3c, mgab, mgmt, mical2a, mideasa, mideasb, mier1b, mier2, mier3a, mier3b, mif4gda, mif4gdb, mis18a, mis18bp1, mkxb,
mlh1, mlh3, mllt11, mllt1a, mllt1b, mllt3, mlx, mntb, mnx2b, mocs2, morc3a, morf4l1, mphosph10, mphosph8, mre11a, mri1, mrtfaa, mrtfba, mrtfbb, msl2a, msl2b, msrb1a, msrb1b, mta1, mta2,
mta3, mtap, mtus1b, mustn1b, mutyh, mycn, myct1a, myef2, mynn, myo6a, myo6b, mypn, myt1b, myt1lb, naa30, nabp2, nacc1b, nacc2l, naf1, nampt1, nampt2, nap1l1, nap1l4b, narf, nasp,
nav2a, nav2b, ncapd2, ncoa6, ncor1, ncor2, ndufaf3, neil3, nemf, nexmifb, nfat5b, nfatc2ip, nfatc3a, nfatc3b, nfatc4, nfe2l1b, nfia, nfic, nfil3-3, nfil3-4, nfil3-5, nfil3-6, nfixa, nfixb, nfkb1,
nfkbiaa, nfrkb, nfxl1, nfya, nfyal, nfyba, nif3l1, nip7, nkx2-5, nkx3-1, nkx3-2, nme2b.1, nme7, nmnat3, nob1, nobox, noc2l, nol10, nol11, nol7, notch1b, notch2, nox4, npas2, npepps,
npm2a, nr0b2b, nr1i2, nr2c2, nr2c2ap, nr2f2, nr4a1, nrde2, nrip1a, nrip1b, nsd1a, nudcd1, nuf2, nup160, nup205, nup98, nusap1, nutf2, nxf1a, nxf1b, nxt2, obscna, obscnb, odam, oga,
ogdha, ogdhb, ogfod1, ogt.2, ola1, onecut3b, orc1, orc3, orc5, otpb, otud4, ovol1b, pan2, pan3, parp11, parp14rs3, parp14rs4, parp2, parpbp, pask, patz1, pax10, pax1a, pax2b, pax5,
pax8, paxip1, pbrm1, pbrm1l, pbx3b, pcgf5a, pcgf5b, pclaf, pdca, pdzd2, pelp1, per1b, per3, pes1, phactr1, phc1, phf1, phf10, phf12a, phf20a, phf20b, phf20l1, phf21ab, phf3, phip,
phlpp1, phlpp2, pias4b, picalma, picalmb, pif1, pik3c2a, pik3c2b, pik3r5, pip4k2ab, pir, pitpnab, pkn1a, pkn1b, pkn2a, pkn2b, pkn3, pknox1.2, pknox2, plcb1l, plcb3, plcd4a, plcd4b, plekha1b, plekha2,
plekho1a, plekho1b, pmf1, pms1, pms2, pogzb, pola1, pola2, pold2, pold3, pole, pole2, polk, polq, polr1d, polr2a, polr2b, polr2d, polr2ea, polr2m, polr3a, polr3b, polr3c, polr3g, polr3gla,
polr3glb, pop1, pou2af2a, pou2af3, pou2f1a, pou2f1b, pou2f2a, pou2f2b, pou2f3, pou3f1, pou3f2b, pou3f3a, pou3f3b, pou5f3, pou6f1, pou6f2, ppm1g, ppp1r10, ppp1r7, ppp2r5ca, ppp4r3a, prdm12a, prdm12b, prdm1b, prdm6,
prdm8a, prkcaa, prkcab, prkcdb, prpf38b, prpf8, prx, psmb11a, psmb13a, psmc3, psmc4, psmd11a, psmd11b, psme3ip1, psme4a, psme4b, ptenb, ptpn13, ptpn20, ptpn23a, puf60a, puf60b, pygo2, qkib, rad21b,
rad23ab, rad23b, rad50, rad51, rad51d, rad52, rad9a, rad9b, rag2, ralgapa1, ralgapa2, ranbp3a, rangap1b, raver1, raver2, rb1cc1, rbbp5, rbfox2, rbl2, rbm14b, rbm15b, rbm17, rbm20, rbm25a, rbm25b,
rbm4.1, rbm42, rbpms, rcor2, rcor3, rdm1, rec8b, recql, relb, rest, rev1, rev3l, rfc1, rfwd3, rfx1a, rfx5, rfx7a, rgs19, riox2, rlf, rmdn3, rmi1, rmi2, rnf10, rnf11b,
rnf146, rnf40, rnf6, rngtt, rnpc3, rnps1, rock2a, rock2b, rorc, rpap1, rpp25a, rpp25b, rprd1b, rps6ka5, rpsa, rsbn1, rsf1a, rsf1b.1, runx1, runx1t1, runx2b, runx3, ruvbl1, ryk, sae1,
safb, sall1b, sall2, sall3a, samd11, sap130a, sap130b, sarnp, satb2, sb:cb81, sbno1, scaf8, scin, scinlb, sdcbp, sertad4, sesn1, sesn3, sesn4, setbp1, setd1a, setd1bb, setd2, setd5, sf3a1,
sf3b4, sfmbt1, sfswap, sgo2, sgta, sh3bp4, sh3bp4a, shprh, si:cabz01021426.2, si:cabz01021428.1, si:cabz01021430.2, si:cabz01054396.2, si:cabz01069020.1, si:cabz01069022.1, si:cabz01071907.1, si:cabz01071909.2, si:ch1073-159d7.5, si:ch1073-398c20.3, si:ch211-103n10.5, si:ch211-110e21.4, si:ch211-110e4.2, si:ch211-113a14.15, si:ch211-113a14.17, si:ch211-113a14.18, si:ch211-113a14.24,
si:ch211-113a14.25, si:ch211-113a14.7, si:ch211-125o16.4, si:ch211-141o9.10, si:ch211-142b24.8, si:ch211-147a11.3, si:ch211-155e24.3, si:ch211-161h7.4, si:ch211-161m3.4, si:ch211-163c2.3, si:ch211-191d2.2, si:ch211-194k22.8, si:ch211-196c10.13, si:ch211-198k9.6, si:ch211-200p22.4, si:ch211-202a12.4, si:ch211-212k5.4, si:ch211-222k6.2, si:ch211-229l10.11, si:ch211-235i11.5, si:ch211-236d3.4, si:ch211-243j20.2, si:ch211-244b2.3, si:ch211-244b2.4, si:ch211-255f4.13,
si:ch211-255f4.3, si:ch211-271b14.1, si:ch211-40k21.9, si:ch211-69b7.6, si:ch211-91b17.1, si:ch73-109d9.2, si:ch73-120g24.4, si:ch73-138e16.3, si:ch73-138e16.8, si:ch73-144d13.4, si:ch73-257c13.2, si:ch73-266f23.4, si:ch73-299h12.1, si:ch73-299h12.6, si:ch73-368j24.13, si:ch73-368j24.5, si:dkey-108k21.11, si:dkey-108k21.24, si:dkey-121j17.6, si:dkey-14d8.1, si:dkey-182i3.10, si:dkey-182i3.8, si:dkey-182i3.9, si:dkey-18a10.3, si:dkey-197c15.6,
si:dkey-19b23.10, si:dkey-1b17.4, si:dkey-1b17.5, si:dkey-201g16.1, si:dkey-205h23.1, si:dkey-20i20.2, si:dkey-22h13.1, si:dkey-23f9.11, si:dkey-23f9.12, si:dkey-23f9.8, si:dkey-23f9.9, si:dkey-261m9.11, si:dkey-262g12.12, si:dkey-262g12.3, si:dkey-27d5.13, si:dkey-27d5.4, si:dkey-27d5.5, si:dkey-40j3.3, si:dkey-43p13.5, si:dkey-4c15.13, si:dkey-56e3.3, si:dkey-5i16.5, si:dkey-66i24.7, si:dkey-66i24.9, si:dkey-68o6.5,
si:dkey-68o6.6, si:dkey-68o6.8, si:dkey-77f5.4, si:dkey-7l6.3, si:dkeyp-2e4.2, si:dkeyp-2e4.3, si:dkeyp-2e4.7, si:dkeyp-2e4.8, si:dkeyp-68b7.7, si:dkeyp-69b9.6, si:dkeyp-72h1.1, si:dkeyp-92c9.4, si:rp71-1g18.1, si:rp71-1h20.5, si:rp71-45g20.10, si:rp71-45g20.11, si:zfos-905g2.1, sin3aa, sin3ab, sirt1, six5, six6a, six9, skap1, skor2,
skp2, slbp, slc2a4rg, slc30a8, slc7a6os, slf1, slx1b, slx4, smad10a, smad4b, smad5, smad6a, smad9, smarca2, smarca4b, smarcc2, smarce1, smc1b, smc2, smc4, smc6, smug1, snapc3, snapc4, snrka,
snrnp200, snrnp27, snrnp35, snrpa1, snrpb2, snrpc, snrpd2, snrpg, sntg1, snupn, socs7, sox12, sox13, sox6, sox8b, sp100.2, sp100.4, sp4, sp7, spega, spegb, spi1b, spsb3b, sptbn1, sptbn4b,
srcap, srek1, srms, srpk1b, srrm1, srsf1a, srsf9, ssb, ssrp1a, ssrp1b, ssu72, st18, stag1b, stag3, stat5a, stat5b, stat6, stk17a, stk24b, stk40, stpg1, stpg4, strada, stub1, sub1b

Identifier: GO:0005634
Synonyms: cell nucleus
Parent terms: is a intracellular membrane-bounded organelle
Child terms with annotated genes: nuclear envelope (138); nuclear lumen (723); germ cell nucleus (5); pronucleus (2); nuclear protein-containing complex (591)
